Organism: Saccharomyces cerevisiae S288C
Source: Gene Ontology annotations
Aspect: biological process
Evidence codes: IEA electronic annotation; IGI genetic interaction; IMP mutant phenotype

Genes annotated directly (3):
- MPH2 (alpha-glucoside permease): involved in, IEA
- MPH3 (alpha-glucoside permease): involved in, IEA
- MAL11 (alpha-glucoside permease): involved in, IGI with SGD:S000029658 PMID:6371820; IMP PMID:8594329

GO term: maltose transport
The directed movement of maltose into, out of or within a cell, or between cells, by means of some agent such as a transporter or pore. Maltose is the disaccharide 4-O-alpha-D-glucopyranosyl-D-glucopyranose, an intermediate in the catabolism of glycogen and starch.
Identifier: GO:0015768
Parent terms: is a disaccharide transport
